normal growth on sodium dodecyl sulfate
Schizosaccharomyces pombe, PomBase single-locus phenotype annotations

A phenotype in which vegetative cell population growth is normal (i.e. indistinguishable from wild type) in a medium containing sodium dodecyl sulfate (SDS.

Identifier: FYPO:0000959
Synonyms: normal cell population growth in presence of sodium dodecyl sulfate; normal cell population growth on SDS; normal cell population growth on sodium dodecyl sulfate; normal growth on sodium dodecyl sulphate; normal vegetative cell population growth on sodium dodecyl sulfate
Parent terms: is a normal vegetative cell population growth

Genes whose perturbation gives this phenotype (6):
- smp1 (protein Smp1): smp1delta (deletion, microscopy) PMID:30925937
- SPOM_SPBC30B4.09 (uncharacterized protein): SPBC30B4.09delta (deletion, microscopy) PMID:30925937
- san1 (RING finger protein): san1delta (deletion, cell growth assay) PMID:21324894
- smp2 (protein smp2): smp2delta (deletion, microscopy) PMID:30925937
- smp4 (protein Smp4): smp4delta (deletion, microscopy) PMID:30925937
- sts5 (Dis3L2-like 3'-5'-exoribonuclease): sts5-7 (unknown, Not assayed or wild type, cell growth assay) PMID:8886983
